# Kupffer's vesicle (part 2 of 2)

Organism: Danio rerio
Source: ZFIN single-gene phenotypes, by affected structure or process
Aspect: zebrafish anatomy

Small but distinctive epithelial sac containing fluid, located midventrally posterior to the yolk cell or its extension, and transiently present during most of the segmentation period. Kupffer's vesicle has been compared to the mouse embryonic node.

Genes whose perturbation gives this phenotype, continued:
- efnb2b: (decreased size) TU + MO2-efnb2b ZDB-PUB-160612-7
- ephb4b: (has fewer parts of type Kupffer's vesicle motile cilium) TU + MO2-ephb4b ZDB-PUB-160612-7; (loose) ephb4b<tsu25/tsu25>; s870Tg ZDB-PUB-160612-7; (decreased volume) s870Tg + MO2-ephb4b ZDB-PUB-160612-7; 1 more
- spa17: (motile cilium decreased amount) AB + MO1-spa17 ZDB-PUB-140821-3
- dub (duboraya): (cilium decreased amount) WT + MO1-dub ZDB-PUB-061020-8; (cilium decreased length) WT + MO1-dub ZDB-PUB-061020-8
- tafazzin: (cilium increased length) WT + MO4-tafazzin ZDB-PUB-190517-2
- orc6: (cilium decreased length) WT + MO1-orc6 ZDB-PUB-190131-3
- fgfr2: (cilium decreased amount) WT + MO5-fgfr2 ZDB-PUB-110713-70; (cilium decreased length) WT + MO5-fgfr2 ZDB-PUB-110713-70
- jupa: (anatomical space decreased volume) AB + MO2-jupa + MO4-tp53 ZDB-PUB-180130-10; (anatomical space increased permeability) sny101Tg + MO2-jupa + MO4-tp53 ZDB-PUB-180130-10; (tight junction structure) AB + MO1-jupa + MO4-tp53 ZDB-PUB-180130-10; 2 more
- enc3: (cilium increased amount) WT + MO1-enc3 ZDB-PUB-121206-28; (cilium increased length) WT + MO1-enc3 ZDB-PUB-121206-28
- tead3a (TEA domain family member 3 a): (decreased size) AB/TU + MO1-tead3a + MO2-tead3a + MO3-tead3a ZDB-PUB-190913-12; (motile cilium decreased length) AB/TU + MO1-tead3a + MO2-tead3a + MO3-tead3a ZDB-PUB-190913-12
- pcm1 (pericentriolar material 1): (cilium decreased length) TL + MO1-pcm1 ZDB-PUB-120709-4
- gucy1a1: (cilium assembly decreased process quality) AB + MO3-gucy1a1 ZDB-PUB-231215-10; (motile cilium decreased length) AB + MO3-gucy1a1 ZDB-PUB-231215-10
- cfap20: (cilium decreased amount) WT + MO1-cfap20 ZDB-PUB-170525-9; (cilium decreased length) WT + MO1-cfap20 ZDB-PUB-170525-9
- foxj1a: (motile cilium immobile) WT + MO5-foxj1a + MO6-foxj1a ZDB-PUB-101018-23; (motile cilium absent) WT + MO2-foxj1a ZDB-PUB-150904-15; (cilium absent) WT + MO2-foxj1a ZDB-PUB-081121-12; 4 more
- lpar3 (lysophosphatidic acid receptor 3): (deformed) s903Tg + MO2-lpar3 ZDB-PUB-121102-39; (cilium decreased volume) AB + MO2-lpar3 ZDB-PUB-121102-39; (cilium decreased amount) AB + MO2-lpar3 ZDB-PUB-121102-39; 4 more
- fstl1a: (9+0 non-motile cilium decreased length) WT + MO3-fstl1a ZDB-PUB-241208-18; (9+0 non-motile cilium increased length) fstl1a<zf4105/zf4105> ZDB-PUB-241208-18
- atp6v1f (ATPase H+ transporting V1 subunit F): (cilium decreased amount) WT + MO1-atp6v1f ZDB-PUB-150809-1; (cilium decreased length) WT + MO1-atp6v1f ZDB-PUB-150809-1; (decreased size) WT + MO1-atp6v1f ZDB-PUB-150809-1
- mcm7: (motile cilium decreased length) WT + MO1-mcm7 ZDB-PUB-181018-8
- sox17: (bilateral) WT + MO2-sox17 ZDB-PUB-101011-54; (inverted) WT + MO2-sox17 ZDB-PUB-101011-54; (decreased size) WT + MO2-sox17 ZDB-PUB-101011-54
- dnah7: (motile cilium immobile) WT + MO1-dnah7 ZDB-PUB-140617-4
- ift70: (cilium decreased length) AB/TU + MO1-ift70 ZDB-PUB-070907-22; (cilium decreased amount) AB/TU + MO1-ift70 ZDB-PUB-070907-22; (cilium decreased amount) AB/TU + MO2-ift70 ZDB-PUB-070907-22; 1 more
- ttc39c: (cilium decreased length) WT + MO1-ttc39c ZDB-PUB-150411-2; (cilium decreased amount) WT + MO1-ttc39c ZDB-PUB-150411-2
- ofd1 (OFD1 centriole and centriolar satellite protein): (cilium movement quality) WT + MO1-ofd1 ZDB-PUB-081031-7; (cilium decreased length) WT + MO3-ofd1 ZDB-PUB-081031-7; (cilium decreased length) WT + MO1-ofd1 ZDB-PUB-081031-7
- ier2a: (cilium decreased amount) AB + MO1-ier2a ZDB-PUB-090204-7
- rock2b: (cell shape) pt19Tg + MO1-rock2b (AB) ZDB-PUB-101201-10; (cell cellular quality) pt19Tg + MO1-rock2b (AB) ZDB-PUB-101201-10; (cell structure) AB + MO1-rock2b ZDB-PUB-101201-10; 10 more
- bbip1: (morphology) WT + MO1-bbip1 ZDB-PUB-081218-23
- ttc9c (tetratricopeptide repeat domain 9C): (cilium decreased length) WT + MO1-ttc9c ZDB-PUB-150411-2; (cilium decreased amount) WT + MO1-ttc9c ZDB-PUB-150411-2
- ccdc40: (cilium decreased length) WT + MO1-ccdc40 ZDB-PUB-101209-24; (motile cilium decreased length) ccdc40<to237b/to237b> ZDB-PUB-070629-15; (cilium decreased length) WT + MO2-ccdc40 ZDB-PUB-101209-24
- abcc4: (motile cilium decreased length) abcc4<zf560/zf560> ZDB-PUB-140901-1; (has fewer parts of type Kupffer's vesicle motile cilium) abcc4<zf560/zf560> ZDB-PUB-140901-1; (detection of nodal flow decreased occurrence) abcc4<zf560/zf560> ZDB-PUB-140901-1; 1 more
- cep104 (centrosomal protein 104): (cilium decreased length) AB + MO1-cep104 ZDB-PUB-190815-7; (cilium decreased length) AB + CRISPR1-cep104 + CRISPR2-cep104 ZDB-PUB-190815-7
- mns1: (regulation of cilium movement involved in cell motility decreased process quality) mns1<sq5724/sq5724> ZDB-PUB-240716-2
- ttc36: (cilium decreased length) WT + MO1-ttc36 ZDB-PUB-150411-2; (cilium decreased amount) WT + MO1-ttc36 ZDB-PUB-150411-2
- slc8a4a: (cilium movement quality) TL + MO1-slc8a4a ZDB-PUB-070504-2
- fgf2: (malformed) AB + MO1-fgf2 ZDB-PUB-130927-31; (decreased size) AB + MO1-fgf2 ZDB-PUB-130927-31; (motile cilium decreased amount) AB + MO1-fgf2 ZDB-PUB-130927-31
- dnaaf11: (cilium functionality) dnaaf11<tg238a/tg238a> ZDB-PUB-090429-9
- ccdc28b: (cilium decreased length) WT + MO3-ccdc28b ZDB-PUB-180223-15; (cilium decreased length) WT + MO3-ccdc28b ZDB-PUB-121005-23
- bbs7: (decreased size) WT + MO1-bbs7 ZDB-PUB-080408-14; (decreased size) WT + MO1-bbs7 ZDB-PUB-140619-9; (cilium decreased length) WT + MO1-bbs7 ZDB-PUB-140619-9
- plk4: (cilium decreased amount) AB/TU + MO2-plk4 + MO3-plk4 ZDB-PUB-170214-276
- snx10a: (has fewer parts of type epithelial cell cilium) WT + MO2-snx10a ZDB-PUB-110817-6
- plcxd2: (motile cilium decreased amount) AB + MO1-plcxd2 ZDB-PUB-140821-3; (cilium movement decreased frequency) AB + MO1-plcxd2 ZDB-PUB-140821-3
- unc119b: (morphology) WT + MO1-unc119b ZDB-PUB-120416-1
- cep131: (morphology) WT + MO1-cep131 ZDB-PUB-170525-8
- klf8: (cilium decreased length) s870Tg + MO1-klf8 ZDB-PUB-170720-15; (cilium decreased amount) s870Tg + MO1-klf8 ZDB-PUB-170720-15; (cilium decreased amount) s870Tg + MO2-klf8 ZDB-PUB-170720-15; 3 more
- dnaaf4: (cilium immobile) WT + MO3-dnaaf4 + MO4-dnaaf4 ZDB-PUB-130805-19; (cilium decreased amount) WT + MO1-dnaaf4 + MO2-dnaaf4 ZDB-PUB-130607-13; (cilium decreased length) WT + MO1-dnaaf4 + MO2-dnaaf4 ZDB-PUB-130607-13
- nphp3: (morphology) WT + MO3-nphp3 ZDB-PUB-120416-1; (cilium decreased amount) WT + MO1-nphp3 ZDB-PUB-100518-7; (cilium decreased length) WT + MO1-nphp3 ZDB-PUB-100518-7
- ocrl: (cilium decreased length) WT + MO2-ocrl ZDB-PUB-130710-85; (has fewer parts of type ciliated epithelial cell cilium) AB/TU + MO2-ocrl ZDB-PUB-120503-10; (cilium decreased length) AB/TU + MO2-ocrl ZDB-PUB-120503-10
- daw1: (decreased amount) daw1<b1403/b1403> (AB) ZDB-PUB-220909-4; (axoneme structure) AB + MO1-daw1 ZDB-PUB-100625-18; (cilium movement quality) AB + MO1-daw1 ZDB-PUB-100625-18; 3 more
- orc4 (origin recognition complex, subunit 4): (cilium decreased length) WT + MO1-orc4 ZDB-PUB-190131-3
- dzip1: (cilium decreased amount) AB + MO1-dzip1 + MO2-dzip1 ZDB-PUB-091101-9; (motile cilium decreased amount) dzip1<ts294e/ts294e> ZDB-PUB-091221-24; (motile cilium decreased length) dzip1<ts294e/ts294e> ZDB-PUB-091221-24; 1 more
- cep20: (cell death increased occurrence) cep20<zf3083/zf3083> ZDB-PUB-181127-82; (cilium decreased length) AB + MO1-cep20 ZDB-PUB-181127-82; (cilium decreased amount) AB + MO1-cep20 ZDB-PUB-181127-82; 4 more
- cldn5a: (absent) s870Tg + MO2-cldn5a ZDB-PUB-170805-14; (absent) s870Tg + MO3-cldn5a ZDB-PUB-170805-14; (decreased area) s870Tg + MO3-cldn5a ZDB-PUB-170805-14; 5 more
- cacna1db: (cilium spatial pattern) AB + MO1-cacna1db ZDB-PUB-221203-7; (cilium decreased amount) AB + MO1-cacna1db ZDB-PUB-221203-7; (decreased size) AB + MO1-cacna1db ZDB-PUB-221203-7
- dld (deltaD): (motile cilium decreased length) WT + MO2-dld ZDB-PUB-101011-17; (motile cilium decreased length) dld<tr233/tr233> ZDB-PUB-101011-17
- vgll4l (vestigial like 4 like): (decreased size) AB/TU + MO3-vgll4l + MO4-vgll4l ZDB-PUB-190913-12; (motile cilium decreased length) AB/TU + MO3-vgll4l + MO4-vgll4l ZDB-PUB-190913-12
- marcksl1a: (cilium decreased length) WT + MO1-marcksl1a ZDB-PUB-160825-7
- afg1lb: (cilium movement decreased frequency) AB + MO1-afg1lb ZDB-PUB-140821-3; (motile cilium decreased amount) AB + MO1-afg1lb ZDB-PUB-140821-3
- pih1d2: (cilium movement process quality) pih1d2<ja103/ja103> ZDB-PUB-180510-7
- marcksb: (cilium decreased length) WT + MO3-marcksb ZDB-PUB-160825-7
- gmnn (geminin DNA replication inhibitor): (cilium decreased amount) AB + MO2-gmnn ZDB-PUB-110519-30; (malformed) AB + MO2-gmnn ZDB-PUB-110519-30
- aplnrb (apelin receptor b): (decreased size) AB + MO1-aplnrb ZDB-PUB-190622-4
- lamb1a: (motile cilium decreased functionality) lamb1a<s804/s804> ZDB-PUB-130709-51; (motile cilium decreased length) lamb1a<s804/s804> ZDB-PUB-130709-51
- mapk8b: (cilium assembly decreased process quality) mapk8b<n3/n3> ZDB-PUB-220331-13; (Kupffer's vesicle development decreased process quality) mapk8b<n3/n3> ZDB-PUB-220331-13; (motile cilium decreased length) mapk8b<n3/n3> ZDB-PUB-220331-13; 2 more
- cby1: (cilium decreased amount) cby1<zf3473/zf3473>; li1Tg (AB/TL) ZDB-PUB-201120-5
- macir: (morphology) WT + MO1-macir ZDB-PUB-120416-1
- tp53bp2b: (motile cilium decreased amount) AB + MO1-tp53bp2b ZDB-PUB-140821-3; (cilium movement decreased frequency) AB + MO1-tp53bp2b ZDB-PUB-140821-3
- inpp5e: (cilium decreased length) AB/TU + MO1-inpp5e ZDB-PUB-121010-30; (cilium decreased amount) AB/TU + MO1-inpp5e ZDB-PUB-121010-30
- hdac5: (cilium decreased length) WT + MO4-hdac5 ZDB-PUB-180418-5
- man1a2: (cilium decreased distribution) pt6Tg + MO1-man1a2 ZDB-PUB-201120-132; (cilium decreased amount) pt6Tg + MO1-man1a2 ZDB-PUB-201120-132; (cilium decreased length) pt6Tg + MO1-man1a2 ZDB-PUB-201120-132
- ift38: (cilium decreased amount) WT + MO1-cluap1 ZDB-PUB-090526-31; (cilium decreased amount) WT + MO2-cluap1 ZDB-PUB-090526-31; (cilium decreased length) WT + MO2-cluap1 ZDB-PUB-090526-31; 1 more
- gjc4b: (unlumenized) WT + MO1-gjc4b ZDB-PUB-091023-7; (hypoplastic) WT + MO1-gjc4b ZDB-PUB-091023-7; (cilium decreased length) WT + MO1-gjc4b ZDB-PUB-091023-7; 1 more
- sirt2 (sirtuin 2 (silent mating type information regulation 2, homolog) 2 (S. cerevisiae)): (cilium increased length) WT + MO2-sirt2 ZDB-PUB-131204-5; (cilium increased length) WT + MO3-sirt2 ZDB-PUB-131204-5
- mapk9: (has extra parts of type Kupffer's vesicle motile cilium) mapk9<n4/n4> ZDB-PUB-220331-13; (Kupffer's vesicle development decreased process quality) mapk9<n4/n4> ZDB-PUB-220331-13; (cilium assembly decreased process quality) mapk9<n4/n4> ZDB-PUB-220331-13; 3 more
- nkd1: (decreased size) WT + MO3-nkd1 ZDB-PUB-101004-30; (aplastic) WT + MO3-nkd1 ZDB-PUB-101004-30; (decreased size) pt6Tg + MO3-nkd1 ZDB-PUB-101004-30; 1 more
- odad3: (regulation of cilium movement involved in cell motility decreased process quality) AB + MO2-odad3 ZDB-PUB-240716-2; (cilium has fewer parts of type Kupffer's vesicle inner dynein arm) WT + MO2-odad3 ZDB-PUB-131024-15; (cilium increased amount) WT + MO2-odad3 ZDB-PUB-131024-15; 3 more
- dnah6: (epithelial cilium movement involved in extracellular fluid movement decreased process quality) WT + MO1-dnah6 ZDB-PUB-160227-1; (cilium decreased length) WT + MO1-dnah6 ZDB-PUB-160227-1
- enpp2: (deformed) s903Tg + MO5-enpp2 ZDB-PUB-121102-39; (deformed) s870Tg + MO5-enpp2 ZDB-PUB-121102-39; (decreased size) s903Tg + MO5-enpp2 ZDB-PUB-121102-39; 4 more
- ptgs1: (motile cilium decreased length) WT + MO1-ptgs1 ZDB-PUB-140901-1; (has fewer parts of type Kupffer's vesicle motile cilium) WT + MO1-ptgs1 ZDB-PUB-140901-1
- prickle1a (prickle homolog 1a): (deformed) s870Tg + MO1-prickle1a ZDB-PUB-101004-8; (deformed) WT + MO2-prickle1a ZDB-PUB-101004-8; (decreased size) WT + MO2-prickle1a ZDB-PUB-101004-8; 3 more
- atp6ap1b: (cell decreased amount) s870Tg + MO1-atp6ap1b ZDB-PUB-150809-1; (decreased size) s870Tg + MO1-atp6ap1b ZDB-PUB-150809-1; (cilium decreased length) WT + MO1-atp6ap1b ZDB-PUB-150809-1; 2 more
- msw: (decreased size) msw<dia9> ZDB-PUB-111111-13
- odad4: (cilium decreased amount) WT + MO1-odad4 ZDB-PUB-150411-2; (cilium decreased length) WT + MO1-odad4 ZDB-PUB-150411-2
- mak: (motile cilium increased length) WT + MO3-mak ZDB-PUB-210915-4; (motile cilium increased length) WT + MO1-mak ZDB-PUB-210915-4; (motile cilium increased length) WT + MO2-mak ZDB-PUB-210915-4
- cobl: (motile cilium decreased length) EKW + MO1-cobl ZDB-PUB-101209-18; (motile cilium decreased length) EKW + MO1-cobl + MO2-cobl ZDB-PUB-101209-18; (motile cilium decreased length) EKW + MO2-cobl ZDB-PUB-101209-18; 1 more
- dnaaf2: (cilium movement process quality) dnaaf2<ja104/ja104> (TL) ZDB-PUB-180510-7
- mapk10 (mitogen-activated protein kinase 10): (regulation of cilium assembly decreased process quality) mapk10<n5/n5> ZDB-PUB-220331-13; (Kupffer's vesicle development decreased process quality) mapk10<n5/n5> ZDB-PUB-220331-13; (epithelial cilium movement involved in extracellular fluid movement decreased process quality) mapk10<n5/n5> ZDB-PUB-220331-13; 1 more
- cfap53: (cilium decreased amount) cfap53<zf677/zf677> ZDB-PUB-151106-10; (regulation of cilium movement involved in cell motility decreased process quality) cfap53<sq5725/sq5725> ZDB-PUB-240716-2; (motile cilium immobile) WT + MO2-cfap53 ZDB-PUB-141217-15; 5 more
- ippk: (cilium decreased functionality) WT + MO1-ippk ZDB-PUB-071210-31; (cilium decreased length) WT + MO1-ippk ZDB-PUB-071210-31; (cilium movement decreased rate) AB + MO1-ippk ZDB-PUB-161231-4
- ttll3 (tubulin tyrosine ligase-like family, member 3): (cilium decreased length) WT + MO1-ttll3 ZDB-PUB-090622-6
- atp1a2a: (cilium movement quality) TL + MO1-atp1a2a ZDB-PUB-070504-2
- dnhd1 (dynein heavy chain domain 1): (cilium decreased amount) AB + MO1-dnhd1 ZDB-PUB-221203-7; (cilium spatial pattern) AB + MO1-dnhd1 ZDB-PUB-221203-7
- spaw: (anatomical region decreased amount) spaw<a205/a205> (AB/TL) ZDB-PUB-181118-19
- smo: (motile cilium decreased length) smo<hi1640Tg/hi1640Tg> ZDB-PUB-160226-15
- tmc5: (motile cilium decreased amount) AB + MO1-tmc5 ZDB-PUB-140821-3; (cilium movement decreased frequency) AB + MO1-tmc5 ZDB-PUB-140821-3
- cxcl12b: (cilium decreased length) cxcl12b<mu100/mu100>; s870Tg ZDB-PUB-190821-8; (cilium decreased amount) cxcl12b<mu100/mu100>; s870Tg ZDB-PUB-190821-8; (decreased size) cxcl12b<mu100/mu100> ZDB-PUB-190821-8; 1 more
- prrx1a: (cilium decreased amount) WT + MO2-prrx1a ZDB-PUB-201002-141
- dnmt1: (cilium decreased length) s870Tg + MO4-dnmt1 ZDB-PUB-170909-7; (cilium decreased amount) s870Tg + MO4-dnmt1 ZDB-PUB-170909-7; (decreased fluid flow) s870Tg + MO4-dnmt1 ZDB-PUB-170909-7; 1 more
- bbs9: (cilium decreased amount) WT + MO2-bbs9 ZDB-PUB-120409-16; (cilium decreased length) WT + MO2-bbs9 ZDB-PUB-120409-16
- si:ch211-185a18.2: (motile cilium absent) si:ch211-185a18.2<i264/+>; si:ch211-185a18.2<i265>; si:ch211-185a18.2<i262/+> ZDB-PUB-111114-3; (motile cilium decreased amount) si:ch211-185a18.2<i265>; si:ch211-185a18.2<i262/+> ZDB-PUB-111114-3
- akap12b: (spatial pattern) WT + MO2-akap12b ZDB-PUB-190807-13; (lumen decreased area) WT + MO2-akap12b ZDB-PUB-190807-13
- arl6: (decreased size) WT + MO1-arl6 ZDB-PUB-100330-16; (aplastic) WT + MO2-arl6 ZDB-PUB-080408-14; (decreased size) WT + MO2-arl6 ZDB-PUB-080408-14; 2 more
- arl6ip1: (cilium decreased length) AB + MO1-arl6ip1 + MO4-tp53 ZDB-PUB-120326-14; (cilium decreased amount) AB + MO1-arl6ip1 + MO4-tp53 ZDB-PUB-120326-14
- fgfr1a: (cilium decreased amount) WT + MO1-fgfr1a ZDB-PUB-110713-70; (cilium decreased length) WT + MO1-fgfr1a ZDB-PUB-110713-70; (cilium decreased length) TU + MO1-fgfr1a ZDB-PUB-170608-5
- hspb7: (motile cilium lacks parts or has fewer parts of type Kupffer's vesicle axonemal central pair) WT + MO3-hspb7 + MO4-hspb7 ZDB-PUB-131119-28; (motile cilium malformed) WT + MO3-hspb7 + MO4-hspb7 ZDB-PUB-131119-28; (motile cilium immobile) WT + MO3-hspb7 ZDB-PUB-131119-28; 11 more
- ssx2ipa: (motile cilium decreased amount) WT + MO1-ssx2ipa ZDB-PUB-140303-35; (motile cilium decreased length) WT + MO1-ssx2ipa ZDB-PUB-140303-35
- oscp1a (organic solute carrier partner 1a): (decreased size) AB/TL + MO1-oscp1a ZDB-PUB-190517-5; (cilium decreased length) AB/TL + MO1-oscp1a ZDB-PUB-190517-5; (cilium decreased amount) AB/TL + MO1-oscp1a ZDB-PUB-190517-5
- rnf31 (ring finger protein 31): (cilium decreased amount) AB + MO2-rnf31 ZDB-PUB-211224-1; (cilium decreased amount) AB + MO1-rnf31 ZDB-PUB-211224-1
- septin15: (motile cilium decreased length) WT + MO1-septin15 ZDB-PUB-140410-21
- prickle2b: (cilium decreased length) WT + MO3-prickle2b ZDB-PUB-140619-9; (decreased size) WT + MO3-prickle2b ZDB-PUB-140619-9
- stk36: (altered number of ciliated cell axonemal microtubule) AB + MO1-stk36 + MO4-tp53 ZDB-PUB-090324-16; (axoneme disorganized) AB + MO1-stk36 + MO4-tp53 ZDB-PUB-090324-16
- nphp4: (cilium decreased length) WT + MO1-nphp4 ZDB-PUB-110518-11; (decreased size) WT + MO3-nphp4 + MO4-tp53 ZDB-PUB-110602-26; (cilium decreased amount) WT + MO1-nphp4 ZDB-PUB-110518-11; 5 more
- rab11a: (morphology) WT + MO1-rab11a ZDB-PUB-110131-38
- myo1d: (posterior region has extra parts of type Kupffer's vesicle vacuole) myo1d<pt31a/pt31a>; pt21Tg ZDB-PUB-180825-4; (epithelial cell columnar) myo1d<pt31a/pt31a>; pt21Tg ZDB-PUB-180825-4; (epithelial cell morphogenesis process quality) myo1d<pt31a/pt31a>; pt21Tg ZDB-PUB-180825-4; 21 more
- pih1d1: (cilium movement process quality) pih1d1<ja102/ja102> ZDB-PUB-180510-7
- ift56: (cilium movement process quality) TL + MO1-ift56 ZDB-PUB-140513-410; (cilium decreased length) TL + MO1-ift56 ZDB-PUB-140513-410; (cilium movement decreased frequency) TL + MO1-ift56 ZDB-PUB-140513-410; 1 more
- cox5aa: (cilium increased length) WT + MO1-cox5aa ZDB-PUB-190517-2

Identifier: ZFA:0000001
Synonyms: ciliated organ of asymmetry
Parent terms: is a anatomical entity; is a embryonic structure; part of tail bud
